GOBP_RESPONSE_TO_INTERLEUKIN_12
Homo sapiens, MSigDB 2026.2.Hs, GO biological process

response to interleukin-12

Exact source: GO:0070671

Members (12):
- CD47 (CD47 molecule)
- IL12A (interleukin 12A)
- IL12B (interleukin 12B)
- IL12RB1 (interleukin 12 receptor subunit beta 1)
- IL12RB2 (interleukin 12 receptor subunit beta 2)
- JAK2 (Janus kinase 2)
- NFKBIZ (NFKB inhibitor zeta)
- P4HB (prolyl 4-hydroxylase subunit beta)
- PLCB1 (phospholipase C beta 1)
- SIRPA (signal regulatory protein alpha)
- STAT4 (signal transducer and activator of transcription 4)
- TYK2 (tyrosine kinase 2)
